Organism: Homo sapiens
Source: Harmonizome dataset HPO Gene-Disease Associations
Set type: phenotype
Association: gene-phenotype associations by mapping disease genes to disease phenotypes
Measurement: association by data aggregation

Genes (71):
- EIF4A3 (eukaryotic translation initiation factor 4A3)
- ADAMTSL2 (ADAMTS like 2)
- HDAC4 (histone deacetylase 4)
- FLNA (filamin A)
- NPR2 (natriuretic peptide receptor 2)
- WNT7A (Wnt family member 7A)
- DCHS1 (dachsous cadherin-related 1)
- DYM (dymeclin)
- TP63 (tumor protein p63)
- CD96 (CD96 molecule)
- COL11A2 (collagen type XI alpha 2 chain)
- SIL1 (SIL1 nucleotide exchange factor)
- RUNX2 (RUNX family transcription factor 2)
- KCNJ2 (potassium inwardly rectifying channel subfamily J member 2)
- VPS13B (vacuolar protein sorting 13 homolog B)
- PTHLH (parathyroid hormone like hormone)
- BPNT2 (3'(2'), 5'-bisphosphate nucleotidase 2)
- SETBP1 (SET binding protein 1)
- RAB33B (RAB33B, member RAS oncogene family)
- RECQL4 (RecQ like helicase 4)
- BMPR1B (bone morphogenetic protein receptor type 1B)
- COL9A3 (collagen type IX alpha 3 chain)
- LMBR1 (limb development membrane protein 1)
- XYLT1 (xylosyltransferase 1)
- EXT1 (exostosin glycosyltransferase 1)
- RNU4ATAC (RNA, U4atac small nuclear)
- PRKAR1A (protein kinase cAMP-dependent type I regulatory subunit alpha)
- B3GALT6 (beta-1,3-galactosyltransferase 6)
- PTCH2 (patched 2)
- B3GLCT (beta 3-glucosyltransferase)
- SHOX (SHOX homeobox)
- SLC26A2 (solute carrier family 26 member 2)
- IFT80 (intraflagellar transport 80)
- FLNB (filamin B)
- SLC39A13 (solute carrier family 39 member 13)
- SMARCA2 (SWI/SNF related BAF chromatin remodeling complex subunit ATPase 2)
- HOXA13 (homeobox A13)
- CHST3 (carbohydrate sulfotransferase 3)
- NOG (noggin)
- COMP (cartilage oligomeric matrix protein)
- DDR2 (discoidin domain receptor tyrosine kinase 2)
- CANT1 (calcium activated nucleotidase 1)
- FGFR1 (fibroblast growth factor receptor 1)
- COL2A1 (collagen type II alpha 1 chain)
- FAT4 (FAT atypical cadherin 4)
- PCNT (pericentrin)
- EXT2 (exostosin glycosyltransferase 2)
- ROR2 (ROR family WNT receptor 2)
- SALL4 (spalt like transcription factor 4)
- P3H1 (prolyl 3-hydroxylase 1)
- RAB3GAP2 (RAB3 GTPase activating non-catalytic protein subunit 2)
- STX16 (syntaxin 16)
- RPS6KA3 (ribosomal protein S6 kinase A3)
- PDE4D (phosphodiesterase 4D)
- GDF5 (growth differentiation factor 5)
- PTCH1 (patched 1)
- ACVR1 (activin A receptor type 1)
- LBR (lamin B receptor)
- CHSY1 (chondroitin sulfate synthase 1)
- FBN1 (fibrillin 1)
- HOXD13 (homeobox D13)
- GLI3 (GLI family zinc finger 3)
- GNAS-AS1 (GNAS antisense RNA 1)
- RMRP (RNA component of mitochondrial RNA processing endoribonuclease)
- IHH (Indian hedgehog signaling molecule)
- PORCN (porcupine O-acyltransferase)
- SUFU (SUFU negative regulator of hedgehog signaling)
- POC1A (POC1 centriolar protein A)
- GNAS (GNAS complex locus)
- PCYT1A (phosphate cytidylyltransferase 1A, choline)
- TRPS1 (transcriptional repressor GATA binding 1)

Gene set: aplasia/hypoplasia involving the metacarpal bones
Aplasia or Hypoplasia affecting the metacarpal bones. (Human Phenotype Ontology, HP_0005914)
Link: http://compbio.charite.de/hpoweb/showterm?id=HP:0005914
